Organism: Homo sapiens
Source: Enrichr library DepMap WG CRISPR Screens Broad CellLines 2019
Set type: genes whose CRISPR knockout reduces the fitness of a cancer cell line
Resource: https://depmap.org/

Genes (402):
SP1, TRIM9, LSM10, FOXM1, TPM2, ALG12, IMPA2, RAF1, MTERF4, MYPOP, COX6A1, PPME1, GPRIN2, MATR3, FANCL, PTAR1, EPC2, PDCD6IP, DNAJB13, C1orf54, ZNF69, DPPA2, TRIM49C, CCDC62, CTTN,
CUX1, MBD3L2, MRPS2, BRIP1, RPIA, KPNA2, ELMO2, TAF5L, TMPRSS11D, ERCC4, SLFN12L, CPAMD8, ZC3H11A, SERINC4, HOXA9, RRAGA, RLN2, GAB2, CYP4F11, COA3, TM7SF2, ARMC6, C3orf38, H2BC18, BAZ1A,
NDUFAF7, FREM3, UBE2C, EIF3J, MICB, SLC30A9, TMED10, EP300, CBFB, FANCC, CDK4, GON4L, ATP5F1A, PIK3R5, TSSK4, CRX, RFX5, FAHD2A, RANBP10, IHO1, P4HTM, AVPR1B, KLHL7, RHPN1, UGT1A8,
FDX1, FLT3LG, MCM8, DNMT1, PROCA1, ZFTRAF1, ITPK1, PABIR1, WBP4, C19orf67, OR4N4, PSMF1, MRM2, RHOG, CCND3, CCDC85B, MCAT, NRAS, BTAF1, AQP10, AIP, PRKAR1A, MBNL1, MSL1, SHOC2,
ETV3, TOX4, IRF8, CRB2, SYNCRIP, GTF3C3, WDR48, COA5, NDUFA9, KRAS, IRF2BP2, DDN, SETD5, FAM219A, NDUFAF1, HSPB9, IRF1, MEX3A, TMEM165, E2F3, KDSR, SLX9, LIN54, NR2C2, MEN1,
HOXA7, FOXD4L1, SPI1, CCNC, MRPL58, SAMHD1, LTB4R, LENG1, RIIAD1, NGLY1, AHCYL1, MOK, USP17L5, CPAP, TIMM17A, CA7, UGDH, CHST10, FANCF, COMMD5, XPOT, ZNF506, SLBP, TADA2B, BLOC1S6,
BRMS1L, ACD, ESCO2, TXNL1, SNRPB2, CHLSN, SGPP1, WDR83OS, TBX3, SH3YL1, SPTSSA, KRTAP10-9, ASF1B, SERPINF1, NUSAP1, SREK1, HOXA11, ANP32E, TUBA3D, FNDC10, AHRR, RUNX2, KRTAP4-7, LRCH4, MAPKAP1,
OR6C6, NDUFB2, CDC42SE1, RAB18, EMC6, STAG3, REXO2, KRTAP5-9, MTRF1L, OR4N2, TRMT6, MARCHF5, TMEM143, ZEB2, GNG5, PCNX3, KIF2C, UXS1, RFK, IPPK, CEP97, LMOD1, CRAMP1, PRAMEF5, ZC3H3,
KIF18B, NAGLU, TNFRSF18, GOLGA8N, LIMS1, FLYWCH1, NDUFC2, FIS1, ROCK1, H4C12, IFNA14, CHKA, CREBBP, NGRN, CIP2A, PREX1, RNF115, COX18, SMUG1, DPH1, RAB3A, ADNP, ANKS6, CMIP, WHAMM,
COA6, ITGB5, C8orf33, CR1L, PDZK1, MDH2, SCO1, FLOT1, HS6ST1, TMEM38A, KLHL40, IGSF22, RBSN, RPRD2, CARM1, COX11, OVOL2, MYB, FCMR, ZC3H7A, H2BC12, HOMEZ, PDCL, FSAF1, H2AC14,
FCGBP, TLCD1, RHOA, OGFR, ARF1, SPDYE1, CERS2, SLC35E2A, VPS54, LRWD1, BPNT1, SLC3A2, LST1, BTBD10, IPO5, GSTM4, TNS2, TFAP4, CLTB, ICMT, ULBP2, POLG, KAT6A, COG6, KLF7,
HSD3B7, MED24, CC2D1B, PHF10, CERK, CDH15, EGLN2, ABHD13, MRPL37, H2BC3, FANCM, PLCD1, NAXE, SNAPIN, PTCD1, FCGR1BP, RAB5IF, ZNHIT1, C19orf38, TAF6L, FBXW11, PKD1, NOA1, NDEL1, GOLGA6L6,
PRODH, MIDN, EPC1, CAMKK2, IFT57, MAP1LC3B, DPF2, FAAP100, RAB4A, ZC3H13, NANOG, KLF16, TRIR, PGM3, SPDYC, RBM15, CDH26, CCDC171, SPAG5, SERPINA5, SLC25A22, GSTA2, ALAS1, MRPS28, C17orf58,
MEPE, NEMF, BRAT1, HOXA10, PGAP2, GAREM2, MZF1, GABPB2, MEF2D, YTHDF2, AKR7A3, PPIAL4D, NSMCE4A, FANCA, DDX39B, SPAG9, PGBD2, MMP17, FAM120A2P, PNPLA8, MRPL44, SLC20A1, SMARCA5, TCFL5, SPNS1,
PIP5K1A, RPUSD3, TTC14, UQCC2, OR8I2, FRS3, ST8SIA4, OR1E2, CRTC2, ATP1B3, ARNT, ZBTB45, CEP68, MICU1, MINDY2, ABCG1, CS, GNB2, TRMT10C, NR1H4, CLPS, NDUFS1, KIFAP3, UBIAD1, TRIM28,
BRD8, AHR, NDUFA3, HDAC1, HNRNPA0, VCPIP1, CD1D, COXFA4, RPS6KA1, MRPL23, TATDN3, TMA7, PPCS, ZDHHC16, RRAGD, ZNF133, CYP27B1, EEF1E1, HSD17B11, BIN2, LDLR, ARHGAP45, TPM3, CLPP, RAB10,
ARMC5, NDUFS3

Gene list: OCI-AML3
